Organism: Homo sapiens
Source: CellMarker 2.0
Tissue: Testis
Condition: normal

Marker genes (9):
- DDX4 (DEAD-box helicase 4): experiment (PMID 33168808)
- MAGEB2 (MAGE family member B2): experiment (PMID 33168808)
- MAGEC2 (MAGE family member C2): experiment (PMID 33168808)
- MORC1 (MORC family CW-type zinc finger 1): experiment (PMID 33168808)
- NANOS2 (nanos C2HC-type zinc finger 2): experiment (PMID 33168808)
- PAGE2B (PAGE family member 2B): experiment (PMID 33168808)
- PIWIL4 (piwi like RNA-mediated gene silencing 4): experiment (PMID 33168808)
- RHOXF1 (Rhox homeobox family member 1): experiment (PMID 33168808)
- TEX15 (testis expressed 15, meiosis and synapsis associated): experiment (PMID 33168808)

Cell type: Prospermatogonia, Testis
Papers: Reconstitution of prospermatogonial specification in vitro from human induced pluripotent stem cell. Nature communications 2020 (PMID 33168808)
